Organism: Homo sapiens
Source: Enrichr library Cancer Cell Line Encyclopedia
Set type: genes highly expressed in a cancer cell line relative to other lines
Resource: https://portals.broadinstitute.org/ccle/home

Genes (63):
ESX1, CSF3, TCF24, TBX15, NAGS, COL13A1, ASB1, ARC, SARS1, HIVEP3, TUB, VMA21, OSCAR, FSCN2, TRBV25-1, PSRC1, AGTR1, LINC00421, CFAP97D1, MAP1S, HMGA1, COLCA1, LRFN5, LPAR3, COLEC12,
LOC100506557, ZFP57, NTSR1, LOC284561, TRHDE, POTEKP, GNAI3, IL10RA, UBAP2L, CDH4, ZNF90, HIC1, SPTBN2, FOXR1, OAF, VAT1L, GAS8-AS1, SF3B4, GPR3, ALDH1A2, COX10, LOC100506088, ZFPM2, SMIM11, ANGPT2,
CACNG8, ATXN7L2, ESM1, MYBBP1A, SCUBE3, GRPEL2, MCL1, RTP3, CDCA4, SLITRK2, WSCD1, SMG6, SERPIND1

Gene set: HTK HAEMATOPOIETIC AND LYMPHOID TISSUE
